Organism: Mus musculus
Source: Enrichr library MGI Mammalian Phenotype 2017
Set type: genes associated with a phenotype

Genes (9):
Cyp51, Dlx2, Dlx5, Ednrb, Gli2, Jag2, Kcnj13, Pax9, Prrx1

Set: MP:0000431 absent palatine bone horizontal plate
